Organism: Gallus gallus
Source: Gene Ontology annotations
Aspect: biological process
Evidence codes: IEA electronic annotation

Genes annotated directly (1):
- NEMP1 (nuclear envelope integral membrane protein 1): involved in, IEA

GO term: erythrocyte enucleation
The process in which nucleated precursor cells lose their nucleus during erythrocyte maturation.
Identifier: GO:0043131
Parent terms: is a enucleation; part of enucleate erythrocyte maturation
